Organism: Homo sapiens
Source: MSigDB C2, Enrichment Map gene sets

Genes (26):
- ACTA1 (actin alpha 1, skeletal muscle)
- AGRN (agrin)
- CDC42 (cell division cycle 42)
- CHRM1 (cholinergic receptor muscarinic 1)
- CHRNA1 (cholinergic receptor nicotinic alpha 1 subunit)
- DAG1 (dystroglycan 1)
- DMD (dystrophin)
- DVL1 (dishevelled segment polarity protein 1)
- EGFR (epidermal growth factor receptor)
- GIT2 (GIT ArfGAP 2)
- ITGB1 (integrin subunit beta 1)
- JUN (Jun proto-oncogene, AP-1 transcription factor subunit)
- LAMA3 (laminin subunit alpha 3)
- LAMA4 (laminin subunit alpha 4)
- MAPK1 (mitogen-activated protein kinase 1)
- MAPK3 (mitogen-activated protein kinase 3)
- MAPK8 (mitogen-activated protein kinase 8)
- MUSK (muscle associated receptor tyrosine kinase)
- NRG1 (neuregulin 1)
- NRG2 (neuregulin 2)
- NRG3 (neuregulin 3)
- PAK1 (p21 (RAC1) activated kinase 1)
- PAK4 (p21 (RAC1) activated kinase 4)
- RAC1 (Rac family small GTPase 1)
- RAPSN (receptor associated protein of the synapse)
- SP1 (Sp1 transcription factor)

Pathway: BIOCARTA_AGR_PATHWAY
